# Effector memory T cell, Lung

Organism: Mus musculus
Source: CellMarker 2.0
Tissue: Lung
Condition: normal

Marker genes (1):
- Cd44 (CD44 antigen): experiment (PMID 33149305)

Cell Ontology: CL:0000813
Papers: Inhibition of LTβR signalling activates WNT-induced regeneration in lung. Nature 2020 (PMID 33149305)
